Organism: Homo sapiens
Source: DGIdb

Targets (8):
- FLT1 (fms related receptor tyrosine kinase 1): inhibitor; ChEMBL, GuideToPharmacology
- AURKB (aurora kinase B): inhibitor; ChEMBL, GuideToPharmacology
- PDGFRB (platelet derived growth factor receptor beta): inhibitor; GuideToPharmacology
- CSF1R (colony stimulating factor 1 receptor): inhibitor; GuideToPharmacology
- KIT (KIT proto-oncogene, receptor tyrosine kinase): inhibitor; GuideToPharmacology
- KDR (kinase insert domain receptor): inhibitor; ChEMBL, GuideToPharmacology
- PDGFRA (platelet derived growth factor receptor alpha): inhibitor; GuideToPharmacology
- FLT4 (fms related receptor tyrosine kinase 4): inhibitor; ChEMBL, GuideToPharmacology

Compound: IBCASERTIB
